Organism: Escherichia coli K-12
Source: Gene Ontology annotations
Aspect: molecular function
Evidence codes: IEA electronic annotation; IMP mutant phenotype

Genes annotated directly (1):
- hslV (peptidase component of the HslVU protease): enables, IMP PMID:9257689; IEA

GO term: threonine-type endopeptidase activity
Catalysis of the hydrolysis of internal peptide bonds in a polypeptide chain by a mechanism in which the hydroxyl group of a threonine residue at the active center acts as a nucleophile.
Identifier: GO:0004298
Synonyms: threonine endopeptidase activity
Parent terms: is a endopeptidase activity; is a threonine-type peptidase activity
